SMAD6-related disease
Homo sapiens, GenCC gene-disease validity submissions

Identifier: MONDO:0700324

Genes (1):
- SMAD6 (SMAD family member 6): definitive (autosomal dominant, ClinGen) PMID:10655064 PMID:21681813
